Organism: Homo sapiens
Source: Enrichr library Jensen COMPARTMENTS
Set type: proteins located in a subcellular compartment
Resource: http://compartments.jensenlab.org/

Genes (143):
GADD45B MAP2K4 OCSTAMP TRAF6 TRIM17 MAPK6 TAB1 ARRB2 SKAP1 SOX5 IP6K2 TRIM22 DCSTAMP FFAR4 IKBKG TOLLIP MAP3K5 SMPD3 FYB1 TLR4 NOS2 KSR1 IFI30 CYLD ADAMTS4
MAPK8 MALT1 CARD11 UBE2V2 SOX6 ZNF763 EDAR SMAD7 KNSTRN CCN6 PTGS2 CAMKK2 PEDS1 TAB3 NOD2 MAP3K8 IFNB1 UBE2N NOD1 MAP3K11 RIPK2 SRC TNFSF9 CXCL8 DEFB103B
HSA-MIR-143-3P NLK IL1B SPON2 USP18 ZNF501 ACOT2 CTSK TNFSF11 SYK TNFRSF11A KCNQ1OT1 MAP2K1 TLR2 CREB1 IL1R1 TIFA TRIM8 AKT1 PAK1 IL6 MAP4K1 BIRC2 HRAS TNF
TRIM5 DYNC2I2 RPS27A USP4 MAP3K7 EDARADD S100A8 MMP9 TIRAP VGF TAB2 IRAK2 TRAT1 IRF4 TANK BIRC3 NFKBIA PDP1 MTRNR2L5 HSA-MIR-150-5P DEFB103A CHCHD7 ATF2 MYD88 ACAN
RIPK3 TBK1 ZNF436 PPM1M GPR176 MAPK14 MAPKAPK3 TRAF5 IRAK1 UBE2V1 FSHB MMP13 ADAMTS5 HSPB8 CDK9 MAP2K6 WNT1 IKBKB PPM1B JUN SMAD6 NFATC1 TRAF3 HGF MAP2K3
ZNF629 ITGB5 GRK2 ZNF44 MAP3K12 CASP8 TAOK2 PPP6C MAPK1 STK11 MAPK3 PEBP1 CHUK RNASE7 RIPK1 HSA-MIR-30A-5P MAP3K3 TGFB1

Gene list: Transforming growth factor beta activated kinase 1 complex
